Set: PMC4564205 F3
Species: Homo sapiens
Database: Enrichr library PFOCR Pathways 2023
Study: PMC4564205
Set type: genes read from a pathway figure of a published paper
Resource: https://pfocr.wikipathways.org/

Genes (29):
- ACD (ACD shelterin complex subunit and telomerase recruitment factor)
- ACOT1 (acyl-CoA thioesterase 1)
- ACOT3
- CIT (citron rho-interacting serine/threonine kinase)
- CS (citrate synthase)
- DLAT (dihydrolipoamide S-acetyltransferase)
- DLST (dihydrolipoamide S-succinyltransferase)
- FAS (Fas cell surface death receptor)
- FH (fumarate hydratase)
- FLNB (filamin B)
- GAPDH (glyceraldehyde-3-phosphate dehydrogenase)
- GAPDH-PS15
- GGPS1 (geranylgeranyl diphosphate synthase 1)
- GLA (galactosidase alpha)
- GPI (glucose-6-phosphate isomerase)
- HMGCR (3-hydroxy-3-methylglutaryl-CoA reductase)
- KLHL27 (kelch like family member 27)
- MAL (mal, T cell differentiation protein (MAL blood group))
- MVD (mevalonate diphosphate decarboxylase)
- MVK (mevalonate kinase)
- PC (pyruvate carboxylase)
- PCX
- PDC (phosducin)
- PGLS (6-phosphogluconolactonase)
- PIGQ (phosphatidylinositol glycan anchor biosynthesis class Q)
- PMVK (phosphomevalonate kinase)
- RPE (ribulose-5-phosphate-3-epimerase)
- RPIA (ribose 5-phosphate isomerase A)
- TKT (transketolase)
